negative regulation of AIM2 inflammasome complex assembly
Bos taurus, Gene Ontology annotations

Any process that stops, prevents or reduces the frequency, rate or extent of AIM2 inflammasome complex assembly.

Identifier: GO:0140972
Parent terms: is a negative regulation of protein-containing complex assembly; is a regulation of AIM2 inflammasome complex assembly; part of negative regulation of inflammasome-mediated signaling pathway
Regulates: negatively regulates AIM2 inflammasome complex assembly
Aspect: biological process
Evidence codes: ISS sequence or structural similarity

Genes annotated directly (1):
- TRIM11 (tripartite motif containing 11): involved in, ISS
